Disease: cerebellar ataxia, impaired intellectual development, and dysequilibrium syndrome 1
Species: Rattus norvegicus
Database: Alliance of Genome Resources disease annotations
Description: A cerebellar ataxia, impaired intellectual development, and dysequilibrium syndrome that has material basis in homozygous or compound heterozygous mutation in the VLDLR gene, which encodes the very low density lipoprotein receptor, on chromosome 9p24.2.
Identifier: DOID:0070556
Synonyms: CAMRQ1; CAMRQ syndrome 1; cerebellar ataxia and mental retardation with or without quadrupedal locomotion 1; CEREBELLAR ATAXIA, INTELLECTUAL DISABILITY, AND DYSEQUILIBRIUM SYNDROME 1; cerebellar ataxia, mental retardation, and disequilibrium syndrome 1; cerebellar ataxia, mental retardation, and dysequilibrium syndrome 1
Parent terms: is a cerebellar ataxia, impaired intellectual development, and dysequilibrium syndrome
Evidence codes: IEA electronic annotation

Associated genes (1):
- Vldlr (very low density lipoprotein receptor): implicated via orthology, IEA based on VLDLR (Hsa)
